# NRF1 (nuclear respiratory factor 1) (part 5 of 6)

Organism: Homo sapiens
Source: UniBind robust binding sites
Method: ChIP-seq peaks with a well-placed motif match, within 1000 bases of a transcription start site; from most of the collection's experiments

Genes with a site, most supported first, continued:
CLDND1, CLDND1-AS1, TRMT10C, ZBTB11, ZBTB11-AS1, NXPE3, MORC1, USF3, ZDHHC23, AC128687.2, ITGB5, LOC105374088, ABTB1, RUVBL1-AS1, RUVBL1, PLXND1, TOPBP1, ENSG00000291042, AMOTL2, LOC124906339, LRRC78P, ATP1B3, PCOLCE2, PAQR9, PAQR9-AS1,
PLOD2, HPS3, WWTR1-AS1, ERICH6, ERICH6-AS1, GFM1, IQCJ-SCHIP1, SPTSSB, SEC62, FHL1P1, TNIK, ENSG00000279673, NAP1L5P1, TBL1XR1, YEATS2, C3orf70, RFC4, AC112907.1, XXYLT1, SDHAP2, AC233280.1, ENSG00000260261, ENSG00000290762, TM4SF19, ENSG00000273331,
MELTF, DOK7, CRMP1, ENSG00000289414, MAN2B2, GPR78, ADGRA3, LOC105374524, FAM114A1, MIR574, LIAS, RPL9, LIMCH1, SLC30A9, ATP8A1, ENSG00000260519, FRYL, CRACD, UTP3, ADAMTS3, ART3, ANXA3, NAA11, GK2, ABCG2,
AC097520.2, METAP1, GSTCD, INTS12, NPNT, ELOVL6, ARSJ, UGT8, SYNPO2, FAT4, ENSG00000248491, LARP1B, SNHG27, ENSG00000248795, GAB1, ENSG00000245112, SMAD1, ARHGAP10, FHIP1A-DT, DCHS2, NPY2R, ENSG00000250538, GLRB, GRIA2, NUDT19P5,
LOC101928007, RXFP1, TRIM60, CCDC110, ENSG00000249679, PDLIM3, RPSAP70, LOC105377603, LOC124900931, TERT, ENSG00000249116, CTNND2, LINC01194, LOC105374655, ENSG00000287581, AC008825.1, ENSG00000259786, ENSG00000270495, ENSG00000250984, DROSHA, LOC124900637, RAD1, BRIX1, OFD1P17, CPLANE1,
CPLANE1-AS1, LIFR, LIFR-AS1, MIR3650, MROH2B, OXCT1, ENSG00000248668, GHR, AC008875.3, ANXA2R, NIM1K, IL6ST, IL6ST-DT, AC034245.1, MAP3K1, PDE4D, ELOVL7, SMIM15, ENSG00000251279, ZSWIM6, LOC105378998, PIK3R1, ENSG00000276309, TMEM171, MTX3,
SSBP2, MCTP1, ELL2, AC104123.1, ST8SIA4, ENSG00000289912, ENSG00000271849, NREP, MCC, TMED7, TMED7-TICAM2, COMMD10, ENSG00000271918, MARCHF3, AC063976.1, ENSG00000197536, ENSG00000283782, ENSG00000288758, CTNNA1, CTNNA1-AS1, ENSG00000280987, SNHG4, HBEGF, PCDHGB5, PCDHGB6,
FCHSD1, CAMK2A, ANXA6, AC008641.1, ADAM19, IL12B, LOC100128059, SH3PXD2B, BOD1, CPLX2, RGS14, ENSG00000246334, N4BP3, AACSP1, AC008443.9, FOXQ1, GMDS, GMDS-DT, NRN1, AL139095.5, BMP6, SYCP2L, ELOVL2, ELOVL2-AS1, CD83,
AL353152.2, ENSG00000286631, STMND1, NHLRC1, ENSG00000289097, E2F3, SOX4, DCDC2, ENSG00000262400, H3C1, H2AC6, H2BC4, ENSG00000291336, H3C6, H4C8, ENSG00000289447, HCG11, H2AC13, H2BC15, H3C12, RPP21, WHR1, DXO, TAPBP, DAXX,
CUTA, TAF11, MDFI, BICRAL, PEX39, GNMT, AL136131.3, SPATS1, ENSG00000286417, HMGCLL1, PTP4A1, AL135905.1, LOC128125822, ENSG00000262651, CD109, CD109-AS1, RRAGD, MDN1, TSTD3P, CRYBG1, AL356859.1, SNX3, ENSG00000286562, SMPD2, PPIL6,
RFPL4B, ENSG00000223586, REPS1, ENSG00000288714, ADGRG6, ENSG00000228283, AKAP12, CCDC170, SCAF8, WTAP, MAP3K4, MAP3K4-AS1, MIR3939, ENSG00000146521, AL009178.3, LOC105375115, CHLSN, MAFK, TTYH3, RBAKDN, LINC02983, INTS15, AC004936.1, ENSG00000283117, AHR,
LOC101927609, ENSG00000283321, LINC01162, NFE2L3, ENSG00000224322, ENSG00000227014, DPY19L2P1, ELMO1, STARD3NL, ENSG00000259826, IGFBP1, IGFBP3, ENSG00000223475, AC092447.4, ENSG00000290193, ENSG00000230796, ENSG00000237639, ENSG00000227015, ENSG00000232161, ENSG00000223836, ENSG00000224653, ENSG00000289108, GTF2IP4, SPDYE10, ABHD11,
ENSG00000280388, LINC03009, GSAP, ENSG00000273341, RSBN1L, APTR, GNAI1, CACNA2D1, RUNDC3B, MTERF1, LOC112267986, LRRD1, CDK6-AS1, ASNS, ENSG00000284627, ZNF655, ENSG00000272647, COL26A1, RELN, ENSG00000235945, ASZ1, FEZF1, FEZF1-AS1, IMPDH1, IRF5,
CPA5, MEST, LINC-PINT, CALD1, RPL18P5, ENSG00000234352, CREB3L2, ZC3HAV1L, ZNF282, ZNF746, KCNH2, AC074257.1, DPP6, ENSG00000288985, AF067845.5, MIR596, LOC105377779, ARHGEF10, AC245519.2, ENSG00000253853, LINC03021, FAM86B3P, ENSG00000291048, ENSG00000255052, FAM86B1,
AC145124.1, LONRF1, SH2D4A, LOC124901902, DMTN, PHYHIP, EGR3, TNFRSF10D, ENSG00000253832, EBF2, TRIM35, PTK2B, PNOC, AC021678.2, INTS9, HMBOX1, LEPROTL1, ENSG00000289334, AC124067.2, RAB11FIP1, PLEKHA2, ENSG00000271938, ENSG00000289603, IKBKB, IKBKB-DT,
SLC20A2, SMIM19, THAP1, ENSG00000286837, HGSNAT, LINC01606, LOC101929488, ENSG00000287301, ASPH, MIR4470, JPH1, CRISPLD1, HNF4G, PEX2, ENSG00000288756, TPD52, RPS5P5, ENSG00000290914, LRRCC1, DCAF4L2, MMP16, ENSG00000253553, CIBAR1, CIBAR1-DT, ESRP1,
TP53INP1, OXR1, PKHD1L1, DEPTOR, ENSG00000245330, AC016405.2, MTSS1, MIR1207, AC107375.1, LY6E, ENSG00000247317, MINCR, ENSG00000272172, MAFA, MROH6, AC067930.1, PYCR3, ZNF623, ENSG00000254973, MIR6847, AC233992.1, FOXH1, RFX3, ENSG00000232104, ENSG00000288963,
SPATA6L, RCL1, GLDC, MAHAC, ENSG00000215237, ENSG00000291185, RNU6-246P, CNTLN, RRAGA, NDUFA5P3, MLLT3, KLHL9, MTAP, ENSG00000264545, CDKN2A, CDKN2B-AS1, CDKN2B, LOC730098, AL162231.2, ENSG00000261215, STOML2, GNE, TOMM5, ENSG00000256966, FRMPD1,
EXOSC3, IGFBPL1, ENSG00000180071, ENSG00000204860, FRG1HP, ENSG00000278077, ENSG00000288225, FLJ43315, TJP2, APBA1, AL162412.1, PTAR1, RFK, TLE1, TLE1-DT, NTRK2, ISCA1, LINC02872, NXNL2, ENSG00000225511, ENSG00000290644, IPPK, ENSG00000232063, AL590705.1, ENSG00000254483,
SUGT1P4-STRA6LP, GALNT12, LOC124902229, ERP44, INVS, PLPPR1, KLF4, PTPN3, PTGR1, SNX30, SNX30-DT, AL138895.1, AL691420.1, ENSG00000289735, GSN, AC006450.1, LHX2-AS1, ODF2, SPTAN1, LOC101929270, PKN3, ASB6, ASS1, ENSG00000289933, ABL1,
FIBCD1, FAM78A, BRD3OS, SOHLH1, GPSM1, LCN10, PTGDS, ENSG00000284341, ABCA2, UAP1L1, DPP7, GRIN1, ENTPD8, MIR7114, GTPBP6, ARSD, PRKX, FAM9A, FAM9B, SHROOM2, RAB9A, MOSPD2, FANCB, ENSG00000226781, AF241728.1,
MAOB, RNU6-707P, LOC791091, RNU6-29P, ACAA2P1, PLP2, PAGE1, USP27X-DT, USP27X, MAGED1, WNK3, PAGE2B, ENSG00000232765, UBQLN2, NALF2, DIAPH2, BTK, RPL36A, RPL36A-HNRNPH2, ZMAT1, ARMCX5, ARMCX5-GPRASP2, GRIA3, ENSG00000232412, APLN,
UTP14A, ENSG00000235189, STK26, SMIM10, SMIM10L2B, CT55, SMIM10L2A, CROCCP1, INTS6L, INTS6L-AS1, HTATSF1, MAGEA4, ENSG00000063587, PNCK, BCAP31, IRAK1, MIR718, SPRY3, IL9R, MTCO3P12, MTATP8P1, MTATP6P1, ENSG00000225880, LINC01128, ENSG00000230021,
PLEKHN1, AGRN, C1orf174, LINC01134, RNF207, GPR153, THAP3, VAMP3, MIR34AHG, UBIAD1, AL590989.1, FAM131C, EPHA2, ENSG00000227959, ENSG00000291077, CROCC, LINC00339, LINC01635, ENSG00000289694, ENSG00000289014, PNRC2, SELENON, ZPLD2P, SYTL1, AHDC1,
XKR8, AL512288.1, SNRNP40, ZCCHC17, TINAGL1, ENSG00000229167, S100PBP, YARS1, ENSG00000278966, TFAP2E, CDCA8, POU3F1, MIR3659HG, PABPC4, PPIE, OXCT2, RIMS3, RIMKLA, B4GALT2, DYNLT4, BTBD19, ENSG00000290041, MMACHC, CCDC163, AGBL4,
LRP8, ENSG00000225675, TMEM61, LOC105378736, MTCO2P34, PRKAA2, TACSTD2, JUN, LINC01748, KANK4, DNAJC6, ENSG00000290094, GADD45A, DEPDC1, DEPDC1-AS1, ENSG00000233008, ENSG00000225446, LINC02609, DIPK1A, ENSG00000289544, FNBP1L, SNX7, ENSG00000280040, PLPPR4, SLC35A3,
AC118553.1, ENSG00000283761, ELAPOR1, CFAP276, CSF1, DENND2D, KCND3, LINC01750, WNT2B, MAGI3, ATP1A1, TRIM45, HMGCS2, SEC22B, RNVU1-19, AC253572.2, RNVU1-15, LOC124904613, NBPF9, H2BC18, VPS45, ENSG00000285184, SEMA6C, ENSG00000289288, ZNF687-AS1,
SNX27, AL391335.1, MRPL9, OAZ3, CRTC2, HCN3, MEF2D, NTRK1, SNHG28, LOC124904434, PFDN2, NIT1, SDHC, HSD17B7, GPA33, RCSD1, AL031733.2, GPR161, PRRX1, ZBTB37, GAS5, C1orf220, CEP350, AL353708.1, KIAA1614-AS1,
RGS16, LAMC1, ENSG00000285847, ENSG00000286378, RGS2, SHISA4, LMOD1, RNPEP, ADIPOR1, ZC3H11A, ZBED6, ETNK2, LEMD1, LEMD1-DT, BLACAT1, ELK4, PLXNA2, IRF6, ENSG00000289700, SERTAD4, ENSG00000203706, NSL1, TATDN3, PTPN14, RRP15,
MTARC1, ENSG00000286231, GJC2, IBA57-DT, RNA5S6, RNA5S12, ACTA1, PGBD5, LOC124904544, SLC35F3, LOC124904553, ENSG00000286263, GPR137B, EDARADD, MT1HL1, CHRM3, FH, MAP1LC3C, LINC01347, CATSPERE, AL451007.2, C1orf202, ZMYND11, DIP2C, ASB13,
AL596094.1, AL390294.1, AL358780.1, ENSG00000279631, PDSS1, SELENOOLP, ENSG00000279212, ODAD2, AL390866.1, JCAD, CCNY, ENSG00000271335, AL137026.3, ENSG00000254929, ENSG00000289143, ENSG00000289444, PTPN20CP, C10orf53, IPMK, PHYHIPL, FAM13C, ANK3, ENSG00000254271, VPS26A, AIFM2,
NODAL, VSIR, USP54, AC073389.1, BMS1P4-AGAP5, GLUD1P3, BMS1P4, ENSG00000290737, VCL, ZNF503, ENSG00000235924, DPY19L2P5, NUTM2A-AS1, LINC00863, MINPP1, ENSG00000286445, IFIT3, SLC16A12, HHEX, FFAR4, TM9SF3, ARHGAP19-SLIT1, CNNM1, ENTPD7, AL133353.1,
DNMBP, MIR146B, INA, SORCS3, ADD3, ADD3-AS1, GPAM, AL158212.5, NHLRC2, DCLRE1A, ATRNL1, MIR3663, RGS10, IKZF5, ACADSB, HMX3, NKX1-2, ADAM8, AC136475.3, B4GALNT4, SIGIRR, LRRC56, MIR210, MIR210HG, PANO1,
CRACR2B, PRADX, ENSG00000230080, AC091564.5, TUB, STK33, TMEM9B, ENSG00000254860, WEE1, ADM, AMPD3, CTR9, USP47, PARVA, RPL36AP37, PIK3C2A, MRGPRX4, MRGPRX1, AC023078.1, AC090707.2, LGR4, LGR4-AS1, ENSG00000281880, ENSG00000285283, WT1-AS,
WT1, ENSG00000273677, ENSG00000278822, ENSG00000273908, ENSG00000276530, ENSG00000277119, PRRG4, C11orf91, PAMR1, CD82, LRP4, PACSIN3, PTPMT1, ENSG00000254518, SEPTIN7P11, CNOT12, AP000781.1, OR9Q1, ENSG00000288788, FAM111B, ENSG00000289635, VWCE, AHNAK, TUT1, ENSG00000255508,
BSCL2, GNG3, RNU6-45P, PPP1R14B, PPP1R14B-AS1, ENSG00000278952, SYVN1, ENSG00000279243, AP000769.6, MUS81, KLC2, LOC124902694, CD248, B4GAT1-DT, MRPL11, BBS1, LRFN4, RHOD, ALDH3B2, MIR6753, GAL, CCND1, FAM86C1P, ENSG00000291186, CLPB,
ATG16L2, ENSG00000285693, NEU3, TPBGL, AP001972.2, RPS3, SNORD15A, KLHL35, WNT11, AP003680.1, KCTD14, LOC124902723, PRCP, ANKRD42, ANKRD42-DT, CCDC89, ENSG00000245552, CNTN5, RDX, SIK2, ENSG00000289230, BACE1, DSCAML1, KMT2A, TMEM25,
TTC36-AS1, VPS11, LOC124902769, POU2F3, SORL1, SORL1-AS1, ENSG00000255045, LOC403312, TP53AIP1, BARX2, ST14, IGSF9B, GLB1L3, ENSG00000289399, LINC02714, MIR3649, LINC00940, TSPAN9, CRACR2A, ENSG00000283138, CCND2, ENSG00000285901, AC005906.2, PLEKHG6, P3H3,
ENSG00000111671, RPL13P5, MIR141, MIR200C, MIR200CHG, SLC2A3, LINC00612, A2M-AS1, MANSC1, CDKN1B, AC008115.1, GPRC5A, SLCO1A2, ST8SIA1, SOX5, KRAS, RASSF8, RASSF8-AS1, PTHLH, ALG10, CPNE8, SLC2A13, LRRK2, LINC01779, AC090630.1,
YAF2, PPHLN1, TMEM117, SLC38A2-AS1, VDR, DHH-AS1, PRPH, AQP6, SMARCD1, ENSG00000257830, AC121757.1, HOXC5, MIR615, ENSG00000250432, LINC02381, GTSF1, NABP2, ANKRD52, LRIG3, LRIG3-DT, ENSG00000255642, RXYLT1-AS1, MSRB3, HMGA2, CPM,
KCNMB4, PTPRB, RAB21, SYT1, PAWR, METAP2, NTN4, ANKS1B, AC078916.1, DRAM1, CHST11, RFX4, ABTB3, SVOP, ENSG00000279630, CCDC63, DDX54, RITA1, TBX5, TAOK3, UNC119B, RHOF, SETD1B, LINC01089, MLXIP,
PITPNM2, ATP6V0A2, ENSG00000222438, RNA5SP379, GJB2, IFT88, LOC105370103, LOC124903134, TNFRSF19, SPATA13, B3GLCT, AL139383.1, LHFPL6, KBTBD7, FBXL3, MYCBP2-AS1, LOC780529, SPRY2, GPC6, AL354811.1, STK24, ENSG00000224418, AL355338.1, RAB20, ENSG00000235280,
UPF3A, OSGEP, APEX1, MMP14, PRMT5, PRMT5-DT, C14orf93, CDH24, LOC105370705, SLC22A17, DHRS4L2, DHRS4L1, AL136419.3, NPAS3, ENSG00000151327, PAX9, FOXA1, RPL36AL, MGAT2, KLHDC1, AL133485.3, TRIM9, LOC124903317, LGALS3, PELI2,
AL138995.1, DACT1, RTN1, LRRC9, SIX1, PRKCH-AS1, SYNE2, ENSG00000289290, AL359232.1, PLEK2, ARG2, AL121820.2, GALNT16, AL359317.1, PSEN1, ENSG00000133961, ACOT1, ACOT4, ENSG00000288797, PNMA1, MIR4505, NPC2, ISCA2, ISM2, SEL1L,
FLRT2, FLRT2-AS1, PTPN21, ENSG00000275198, IFI27, RPSAP4, CLMN, LINC02292, RNU1-47P, DEGS2, BEGAIN, LINC02323, TRMT61A, ENSG00000260285, XRCC3, ZFYVE21, MIR203A, MIR203B, INF2, VESTAR, BTBD6, MTA1, MTA1-DT, IGHV4-4, IGHV4-34,
AC012414.5, AC090983.1, ENSG00000271616, ENSG00000291258, LOC105370759, RASGRP1, CHAC1, RNU6-353P, BLOC1S6, ENSG00000260170, AC090527.3, SEMA6D, COPS2, ENSG00000259467, TMOD2, AC026770.1, RAB27A, NEDD4, GCOM1, MYZAP, ALDH1A2, ENSG00000259285, MYO1E, ANXA2, C2CD4A,
CA12, IGDCC4, UACA, THSD4, CT62, CRABP1, ABHD17C, LOC128071545, TM6SF1, AC024270.5, UBE2Q2P7, AC136698.1, ENSG00000290688, ZSCAN2, KLHL25, SEMA4B, CRTC3, ENSG00000258741, AC106028.2, AC106028.4, MCTP2, LUNAR1, ALDH1A3, PDIA2, NME3,
TBL3, ENSG00000277602, NTHL1, TSC2, RAB26, PRSS30P, AC004233.2, MMP25, LOC124903629, ZNF200, TRIDDENT, DNAAF8, ANKS3, TMEM114, SNX29, NPIPB2, MIR365A, PKD1P6, AC126763.1, MIR3180-4, ENSG00000260430, ITPRIPL2, ENSG00000261427, SCNN1B, IL4R,
AC106739.1, IL21R, ENSG00000288656, ENSG00000289755, ENSG00000289756, ASPHD1, DOC2A, MAPK3, ZNF771, ENSG00000260782, LOC124900375, BRD7, AC007493.2, IRX6, OGFOD1, NUDT21, ENSG00000205360, ENSG00000259923, MMP15, CMTM4, PLEKHG4, ESRP2, SLC7A6, CDH3, CDH3-AS1,
HAS3, PDF, TERF2, ENSG00000261348, PHLPP2, AC009097.4, RPSAP56, MON1B, ATMIN, ENSG00000260213, GCSH, ENSG00000260643, ENSG00000284512, BCO1, HSBP1, CDH13-AS2, ENSG00000288849, ATP2C2, ZCCHC14, AC126696.1, ENSG00000260443, ACSF3, AC135782.3, CPNE7, VPS9D1,
MIR22, WDR81, OVCA2, AC090617.10, SPNS2, ENSG00000229782, PLD2, SPAG7, AC004771.4, GPS2, KCTD11, AC113189.1, FGF11, ENSG00000272884, SHBG, WRAP53, TP53, ENSG00000214999, ALOXE3, VAMP2, ENSG00000263620, BORCS6, ENSG00000279152, AURKB, SLC25A35,
RPL26, ENSG00000263809, ENSG00000288750, MFSD6L, PIK3R5, PIK3R5-DT, AC087501.3, CCDC144A, ENSG00000266302, SMCR8, TOP3A, ENSG00000154874, ENSG00000291090, SACK1G, AC007952.4, SNORD3D, SLC47A1, ALDH3A1, FLJ36000, LOC124903956, NOS2, PYY2, ABHD15, RNF135, MIR193A,
AC003101.2, TMEM132E, TMEM132E-DT, RAD51D, GSDMA, IGFBP4, ENSG00000264488, NAGLU, ENSG00000266929, LOC124904138, MPP3, KIF18B, ENSG00000267334, NMT1, DCAKD, ENSG00000263503, ENSG00000262879, CDC27, AC040934.1, KPNB1-DT, TBX21, SKAP1, ATP5MC1, DLX3, MYCBPAP,
AC021491.1, CACNA1G, NOG, TSPOAP1-AS1, ENSG00000266648, SEPTIN4, ENSG00000265313, BCAS3, MRC2, LOC107985020, ACE, SMURF2, CACNG4, ENSG00000289877, HELZ, ENSG00000266473, ENSG00000267472, WIPI1, SSTR2, ENSG00000264860, ITGB4, AC087289.5, SNORD1C, ST6GALNAC2, SEPTIN9-DT,
LOC400622, C1QTNF1-AS1, SLC26A11, SGSH, BAIAP2-DT, MIR4740, GCGR, NOTUM, GPS1, RFNG, DUS1L, L3MBTL4, PTPRM, PPP4R1, ENSG00000263627, PIEZO2, AP005137.2, IMPA2, AP005264.1, AC027449.1, CABLES1, ANKRD29, LAMA3, CABYR, ZNF521,
AQP4, CDH2, AC017100.1, LOC100422497, ME2, DCC, AC016383.1, ONECUT2, NARS1, AC064801.1, SERPINB5, DSEL, DSEL-AS1, DOK6, ZNF516, ZNF516-DT, NFATC1, ENSG00000267036, PLPPR3, ENSG00000279753, EFNA2, C19orf25, GADD45B, SLC39A3, ENSG00000267001,
MYDGF, FEM1A, RFX2-AS1, ENSG00000267299, KHSRP, CD70, SAXO5, PNPLA6, ENSG00000268614, CLEC4GP1, CERS4, ZNF177, ZNF561, ZNF561-AS1, ENSG00000266950, FBXL12, UBL5, OLFM2, AP1M2, EPOR, ACP5, ENSG00000267519, ADGRL1, SLC35E1, LOC105372295,
TMEM221, KCNN1, TMEM59L, COPE, SLC25A42, ZNF726, ZNF254, LOC124904682, AC008738.1, SLC7A10, AC008738.5, CHST8, ENSG00000221857, FXYD1, GPR42, ENSG00000226510, HSPB6, LINC00665, ENSG00000267142, ZNF829, ZNF568, SPINT2, RYR1, RNU6-140P, AC011455.6,
SUPT5H, TTC9B, SPTBN4, AXL, ATP1A3, ENSG00000285505, GRIK5, BCL3, RELB, ENSG00000279161, AP2S1, ZC3H4, NOP53-AS1, MAMSTR, AC026803.2, CGB2, RRAS, CPT1C, AC011495.3, PTOV1, PTOV1-AS1, SYT3, LOC100133225, CD33, SIGLEC10,
ENSG00000269181, MIR935, LENG9, MIR6805, ISOC2, EPN1, AC008735.2, ZNF471, ZNF17, ZNF586, PXDN, AC093904.1, SNORA80B, ATP6V1C2, AC099344.2, ENSG00000239899, CDK8P1, LRATD1, AC012506.2, KLHL29, SF3B6, ITSN2, NCOA1, DNMT3A, CIMIP2C,
OST4, RNA5SP90, AC009229.2, MTA3, KCNG3, SRBD1, KCNK12, PSME4, EML6, EFEMP1, CCDC85A, MDH1, WDPCP, ENSG00000288986, MEIS1, AAK1, ADD2, PAIP2B, LRRTM1, RPSAP22, RNF181, ENSG00000288858, REEP1, MIR4435-1, THNSL2,
LSP1P4, ENSG00000291142, OR7E102P, ENSG00000291176, ADRA2B, AC092636.1, FAHD2B, ENSG00000279791, ENSG00000205716, SH3RF3, ENSG00000259863, NPHP1, ZC3H6, AC017074.2, EN1, TFCP2L1, AC068282.2, POTEF, ENSG00000223349, ENSG00000290700, ENSG00000226886, ANKRD30BL, LRP1B, ENSG00000232606, ENSG00000287115,
RBM43, PKP4, PLA2R1, RBMS1, PSMD14, PSMD14-DT, TBR1, DPP4, ENSG00000230918, ENSG00000237844, B3GALT1, AC073050.1, RAPGEF4, RAPGEF4-AS1, MAP3K20, SP9, CIRSR, SCRN3, HOXD11, NCKAP1, FSIP2, ENSG00000226747, ITGAV, AKAP19, AC005540.1,
SATB2, SATB2-AS1, NRP2, CCNYL1, FZD5, PTH2R, ERBB4, AC092844.1, MARCHF4, WNT10A, LOC124906119, MIR375, CFAP65-AS1, STK16, GLB1L, SPEG, LOC105373888, ENSG00000231802, IRS1, COL4A4, COL4A3, DNER, SP100, NUCLEOLIN, NPPC,
AC068134.2, MLPH, ENSG00000289261, SCRT2, ENSG00000270299, SIRPA, AL117335.1, PDYN-AS1, ZNF343, ENSG00000256566, PCED1A, VPS16, ENSG00000288577, ADISSP, SYNCRIPP1, AL160411.1, ZNF133, APMAP, AL035661.2, NINL, ENSG00000227195, FRG1CP, ENSG00000291100, ENSG00000277112, ENSG00000290900,
XKR7, MANBAL, BPI, SNORA71D, PPP1R16B, SULF2, ENSG00000283529, ENSG00000290421, CYP24A1, RTF2, TFAP2C, CTSZ, RBBP8NL, ENSG00000225978, HAR1B, ENSG00000274915, ENSG00000273047, ZBTB46, ENSG00000289905, ENSG00000279579, LOC101930100, ENSG00000270533, ENSG00000290523, MIR99AHG, C21orf91,
D21S2088E, TIAM1, TIAM1-AS1, EVA1C, RUNX1-AS1, ATP5MFP1, CLDN14, AP001437.1, ENSG00000289538, B3GALT5, B3GALT5-AS1, IGSF5, BACE2, MIR3197, AJ239328.1, LINC01665, TUBA8, DGCR5, GP1BB, PRODHLP, MED15, HIC2, AP000553.9, HSCB, CHEK2,
AP1B1, ENSG00000290778, OSM, LARGE1, SSTR3, ELFN2, CARD10, MIR658, APOBEC3D, APOBEC3F, APOBEC3G, AL031590.1, SACK1F, SREBF2, TCF20, CYB5R3, TTLL1-AS1, PRR5-ARHGAP8, UPK3A, WNT7B, ENSG00000289044, CELSR1, ENSG00000288754, BRD1, HDAC10,
ENSG00000251322, ITPR1, ITPR1-DT, LOC105376944, TTLL3, PPARG, XPC, LSM3, ANKRD28, AC090945.1, EOMES, CNOT10, TRIM71, CTDSPL, ITGA9-AS1, ENSG00000290076, GORASP1, TTC21A, GASK1A, SHISA5, UCN2, ARIH2, ARIH2OS, GPX1, TRAIP,
RBM15B, DCAF1, CACNA1D, SLMAP, ABHD6, PTPRG, CEP15, PTPRG-AS1, PRICKLE2-AS3, FRMD4B, PDZRN3, PDZRN3-AS1, ENSG00000278934, LINC00960, ST3GAL6, ENSG00000239445, CEP97, ALCAM, MYH15, PHLDB2, AC117509.1, BOC, CFAP44, GRAMD1C, ARHGAP31,
MYLK, FAM86JP, LINC02614, AC092903.2, ALDH1L1, ALDH1L1-AS2, FAM86HP, ENSG00000249846, DZIP1L, ESYT3, CEP70, RARRES1, LOC100287290, C3orf80, IL12A-AS1, B3GALNT1, GOLIM4, AC069243.1, MAP6D1, EPHB3, DGKG, TPRG1, ENSG00000234076, FGF12-AS2, MB21D2,
LOC102724877, ENSG00000289385, MELTF-AS1, BDH1, ZNF141, ENSG00000251535, AC079140.6, PCGF3-AS1, FAM193A, NOP14, GRK4, NSG1, ENSG00000288588, PPP2R2C, KIAA0232, SH3TC1, FAM86KP, LOC105369250, ENSG00000246095, SEL1L3, ATP10D, ENSG00000286294, SPATA18, SRP72, ENSG00000289393,
SPMAP2L, IGFBP7, IGFBP7-AS1, AC111197.1, ADGRL3, PARM1, FAM47E-STBD1, SOWAHB, CDS1, MAPK10, PTPN13, PKD2, AC131944.1, ENSG00000289034, HERC5, CCSER1, H2AZ1, BANK1, SGMS2, ETNPPL, TIFA, CAMK2D, LINC02262, ENSG00000228358, PRSS12,
GTF2IP12, ENSG00000291203, NDNF, AC097462.3, LINC02377, AC096711.2, RNF150, GUSBP5, LSM6, DCLK2, FHIP1A, TLR2, KLHL2, TMEM192, CPE, DCTD, STOX2, CYP4V2, FLJ38576, RNA5SP174, PLEKHG4B, AHRR, TRIP13, LINC01511, IRX4-DT,
IRX2, ENSG00000186493, ANKRD33B, ENSG00000251548, ZNF622, ENSG00000289112, MYO10, GOLPH3, ENSG00000272086, SUB1, NPR3, RICTOR, ENSG00000289196, DAB2, ENSG00000289699, C5orf34, AC114956.1, CDC20B, ANKRD55, PDE4D-AS1, DIMT1, NLN, SGTB, AC106798.1, ARHGEF28,
LHFPL2, DMGDH, BHMT2, CKMT2, ENSG00000289462, ENSG00000245526, NR2F1, RGMB, RGMB-AS1, CAMK4, TRIM36, ENSG00000242814, LINC02240, ENSG00000280104, FSTL4, UBE2B, ENSG00000273345, XTBD1, PITX1, AC008406.3, MACROH2A1, AC026691.1, NEUROG1, KLHL3, KDM3B,
EGR1, CXXC5, NRG2, WDR55, VTRNA1-3, PCDHGC3, ARHGEF37, MIR378A, ARSI, MYOZ3, ENSG00000250309, ZNF300, KIF4B, ENSG00000279204, MIR3142HG, UBTD2, ATP6V0E1, NKX2-5, NSG2, LINC01411, CLTB, CDHR2, UNC5A, GRK6, DBN1,
ZNF454, ZNF354C, FOXO1B, ENSG00000250900, SERPINB1, PXDC1, ENSG00000270504, ENSG00000216307, ENSG00000237716, DSP, DSP-AS1, PAK1IP1, C6orf52, ATXN1, ENSG00000229931, ENSG00000289863, ENSG00000227803, LINC02980, H2BC12, MIR3143, H2AC12, ZNF184, AL021918.5, H1-5, ENSG00000224157,
TRIM26, ENSG00000229068, ENSG00000288805, FLOT1, ENSG00000272273, GTF2H4, ENSG00000288473, AIF1, PRRC2A, ENSG00000289375, FKBPL, ENSG00000237398, ZBTB22, SYNGAP1, LINC00336, MAPK13, LRFN2, ENPP5, RCAN2, RCAN2-DT, CYP39A1, SLC25A27, CD2AP, ENSG00000270761, CILK1,
LINC00680, LOC101927293, ENSG00000283352, COL9A1, OGFRL1, MYO6, PHIP, TTK, ME1, ENSG00000234426, SRSF12, UBE2J1, BACH2, ENSG00000260271, MAP3K7, GPR63, LIN28B, LIN28B-AS1, ENSG00000290011, POPDC1, POPDC1-AS1, FYN, FYN-DT, RPSAP45, RPSAP43,
HS3ST5, CLVS2, AL591428.1, HDDC2, CENPW, ECHDC1, PTPRK, ENSG00000289190, RPL15P9, ENPP1, VNN2, EYA4, MAP7, MAP7-AS1, PERP, CCDC28A, CCDC28A-AS1, HECA, HIVEP2, RAET1K, PLEKHG1, AL450344.3, ZBTB2, RGS17, TIAM2,
AL627443.3, ADAP1, ELFN1, ENSG00000205971, SDK1, RADIL, FSCN1, MIOS, ENSG00000272894, RAPGEF5, TRA2A, FAM221A, AC006026.3, ENSG00000253552, HOXA4, HOXA5, TAX1BP1, TAX1BP1-AS1, AC005013.1, CHN2, SCRN1, RP9P, ENSG00000287249, HERPUD2, HERPUD2-AS1,
INHBA, GLI3, URGCP, URGCP-MRPS24, YKT6, SEPTIN7P2, ENSG00000291208, LINC03211, TNS3, NIPSNAP2, ENSG00000230271, ENSG00000250923, CLDN3, CLDN4, GTF2IRD2, GTF2IRD2B, ENSG00000275121, GTF2IP1, POR, MIR4651, DTX2, MAGI2-AS3, MAGI2, DBF4, SLC25A40,
ZNF804B, STEAP1, SEM1, DLX6, LMTK2, TMEM130, ZSCAN25, MBLAC1, AC073842.2, ENSG00000184414, ENSG00000289886, LRCH4, FBXO24, DGAT2L7P, RPSAP46, IFT22, POLR2J2, POLR2J2-UPK3BL1, DUS4L, COG5, DUS4L-BCAP29, SLC26A4, ENSG00000233705, NRCAM, DOCK4,
ZNF277, FOXP2, CAV2, CAV2-DT, MET, ST7-OT4, ST7-AS1, ENSG00000273596, ENSG00000277583, ENSG00000288635, PTPRZ1, IQUB, ENSG00000242588, ENSG00000273270, LOC105375501, ENSG00000290319, SLC35B4, KIAA1549, AGK, AGK-DT, ZNF425, RN7SL521P, ZNF783, NUB1, ENSG00000239911,
ACTR3B, ENSG00000289146, LINC01287, LOC105375614, PRAG1, RN7SL178P, GATA4, FAM86B2, TUSC3, FGF20, ENSG00000245281, PSD3, SORBS3, C8orf58, ENSG00000253125, PEBP4-AS1, RHOBTB2, NEFL, DOCK5, ENSG00000287185, ENSG00000275115, ENSG00000254013, NRG1, POFUT3, SNORD13,
ZNF703, EIF4EBP1, ASH2L, ENSG00000289921, ENSG00000234713, POTEA, ASNSP1, LYN, BPNT2, NSMAF, AC105150.1, CA8, RAB2A, ENSG00000251396, TTPA, ADHFE1, ENSG00000285791, AC009879.4, ARFGEF1, ARFGEF1-DT, PKIA, IL7, ENSG00000285744, LOC124902076, ZNF704,
CHMP4C, RALYL, AC011773.1, CA13, ENSG00000258256, C8orf88, RUNX1T1, ENSG00000268080, TSPYL5, ERICH5, NIPAL2, ENSG00000253669, FZD6, LOC105369147, KCNV1, AARD, MAL2, DERL1, NTAQ1, EFR3A, ARC, LY6K, ENSG00000255050, NAPRT, ENSG00000279605,
FBXL6, ZFTRAF1, AC084125.1, AC084125.4, ENSG00000231808, DMRT3, LINC02851, AL354707.1, ZDHHC21, BNC2-AS1, PLIN2, MIR31HG, AL449423.1, DMRTA1, TUSC1, MOB3B, ENSG00000285103, SMU1, PAX5, ENSG00000237846, ENSG00000284116, FAM27C, ENSG00000234042, RNA5SP284, ENSG00000172014,
ANKRD20A5P, LOC105379444, ZNG1E, TRPM6, PCSK5, IDNK, TUT7, ENSG00000287750, DIRAS2, SYK, AL161729.2, AL161729.1, TMOD1, TRIM14, TGFBR1, TMEFF1, ALDOB, ENSG00000270982, NIPSNAP3B, FRRS1L, GNG10, BSPRY, RGS3, KIF12, TMEM268,
FBXW2, B3GALT9, LOC102723324, LRSAM1, RPL12, NIBAN2, PIP5KL1, ZER1, NUP188, DOLK, ENSG00000204055, LINC01503, AL353803.4, TOR1B, PRRT1B, TTF1, AK8, SPACA9, TSC1, MIR548AW, SLC2A6, COL5A1, OLFM1, KCNT1, DKFZP434A062,
DNLZ, CARD9, SNAPC4, LINC02908, RNF208, BX255925.1, BX255925.4, ENSG00000237490, ANOS1, LIMK2P1, GPM6B, AP1S2, MAP3K15, MAP7D2, SUPT20HL1, LANCL3, RPSAP61, ENSG00000231566, CHST7, ELK1, SSX1, SSX3, ENSG00000225055, PORCN, PORCN-DT,
PCSK1N, RNU6-722P, PRAF2, NUDT11, XAGE3, TSPYL2, IQSEC2, HSD17B10, ENSG00000229594, EDA, RPSAP14, TENT5D, CHMP1B2P, RPS6KA6, ENSG00000276892, TMSB15A, TCEAL3, FAM199X, AMMECR1, ALG13, AMOT, ENSG00000228532, DANT2, DOCK11, ENSG00000279601,
RPL39, LOC107985694, ENSG00000179101, ENSG00000232054, TENM1, ENSG00000232599, ELF4, RAB33A, RAP2C, RAP2C-AS1, CCDC160, CSAG1, MAGEA12, CSAG4, MAGEA1, ATP2B3, PDZD4, ARHGAP4, ATP6AP1, ATP6AP1-DT, UBL4A, FAM41C, ENSG00000272438, LINC02593, KLHL17,
AL162741.1, ENSG00000225905, ANKRD65, GABRD, LOC124903824, AL139246.4, ENSG00000287828, WRAP73, TP73, AJAP1, ESPN, AL031848.1, SLC45A1, TMEM274P, TNFRSF8, TNFRSF1B, MIR7846, PDPN, FHAD1, AGMAT, DDI2, ENSG00000233929, RNU1-5P, ARHGEF10L, HTR6,
TMCO4, CAMK2N1, LUZP1, HTR1D, MDS2, ELOA, GRHL3, ENSG00000232298, RUNX3, UBXN11, ENSG00000289452, ZDHHC18, SFN, AL445490.1, TMEM200B, SDC3, SERINC2, HCRTR1, PEF1, ENSG00000235790, AC114488.3, COL16A1, CCDC28B, MTMR9LP, ENSG00000290045,
ENSG00000229259, ENSG00000254553, ZBTB8B, FNDC5, AL513327.1, SMIM12, DLGAP3, TMEM35B, ENSG00000284773, AGO4, TEKT2, LOC100128093, CSF3R, GRIK3, FHL3, LINC01343, RRAGC, RRAGC-DT, OXCT2P1, HEYL, MFSD2A, EDN2, AC099795.1, HYI, HYI-AS1,
PTPRF, ST3GAL3, ENSG00000236200, IPO13, ENSG00000288573, KIF2C, HPDL, AKR1A1, CYP4X1, ENSG00000290081, TAL1, CMPK1, FOXE3, FOXD2, TRABD2B, DMRTA2, TTC39A, ZFYVE9, ENSG00000224680, GPX7, GLIS1, TCEANC2, TMEM59, MIR4781, AL357673.2,
TTC22, TM2D1, DOCK7, DOCK7-DT, LINC00466, MIR6068, ROR1, CACHD1, AK4, LEPROT, SGIP1, DYNLT5, ENSG00000181227, AK5, FUBP1, GIPC2, PTGFR, ADGRL2, ENSG00000289881, ZNHIT6, PKN2, GTF2B, ENSG00000234518, LRRC8B, AL596214.1,
EPHX4, ENSG00000289483, ENSG00000224093, CNN3, TRMT13, SASS6, NTNG1, HENMT1, AL160171.1, GSTM4, AHCYL1, STRIP1, LOC105378895, SLC6A17, LINC02884, MOV10, TAFA3, LRIG2, LRIG2-DT, HIPK1, HIPK1-AS1, NGF, IGSF3, RNA5SP55, SPAG17,
LOC105378930, PHGDH, ENSG00000290121, RNVU1-2A, RNVU1-28, PIAS3, TXNIP, HJV, RNVU1-6, ENSG00000233396, AC239799.2, RNVU1-8, PRKAB2, ENSG00000180867, AC242426.2, RNVU1-7, PDE4DIP, CERS2, TDRKH, TDRKH-AS1, C2CD4D, S100A10, AL450992.1, LINC01527, S100A2,
S100A16, JTB, JTB-DT, AQP10, RPSAP17, ENSG00000237920, PYGO2, ENSG00000271380, FDPS, AL353807.2, RXFP4, BGLAP, GLMP, RHBG, BCAN-AS2, AL590666.4, OR6K6, OR10J6P, AL590560.2, TAGLN2, F11R, PPOX, ENSG00000290115, FCGR2A, NOS1AP,
ENSG00000225122, ALDH9A1, ENSG00000215838, SCYL3, SERPINC1, ASTN1, ENSG00000120341, FAM20B, TOR1AIP2, LHX4, LAMC2, SMG7-AS1, PLA2G4A, B3GALT2, ENSG00000229989, KIF14, GPR25, INAVA, PKP1, TIMM17A, ELF3, ARL8A, REN, ENSG00000226330, MIR135B,
AVPR1B, AVPR1B-DT, IKBKE, CD46, CD34, KCNH1, ENSG00000234233, MARK1, AL929091.1, CCDC185, AC138393.3, WDR26, MRPL55, RNA5SP19, RNA5SP18, RN7SL299P, PCNX2, ENSG00000251508, MAP3K21, AL713868.1, RPS15P2, AL355472.2, LINC01354, ENSG00000288760, ENSG00000258082
